multivesicular body organization
Drosophila melanogaster, Gene Ontology annotations

A process that is carried out at the cellular level which results in the assembly, arrangement of constituent parts, or disassembly of a multivesicular body. A multivesicular body is a type of late endosome in which regions of the limiting endosomal membrane invaginate to form internal vesicles; membrane proteins that enter the internal vesicles are sequestered from the cytoplasm.

Identifier: GO:0036257
Synonyms: MVB organization
Parent terms: is a endosome organization
Child terms with annotated genes: multivesicular body assembly (21)
Aspect: biological process
Evidence codes: IMP mutant phenotype

Genes annotated directly (1):
- Vps28 (Vacuolar protein sorting 28): involved in, IMP PMID:15728719

Further genes annotated to more specific terms (20):
- CG5498 (uncharacterized protein)
- Chmp1 (Charged multivesicular body protein 1)
- CHMP2B (Charged multivesicular body protein 2b)
- Hrs (Hepatocyte growth factor regulated tyrosine kinase substrate)
- lsn (larsen)
- Mvb12 (Multivesicular body subunit 12)
- Rab5 (Rab5)
- shrb (shrub)
- Stam (Signal transducing adaptor molecule)
- TSG101 (Tumor susceptibility gene 101)
- Vps2 (Vacuolar protein sorting 2)
- Vps20 (Vacuolar protein sorting 20)
- Vps24 (Vacuolar protein sorting 24)
- Vps25 (Vacuolar protein sorting 25)
- Vps36 (Vacuolar protein sorting 36)
- Vps37B (Vacuolar protein sorting 37B)
- Vps4 (Vacuolar protein sorting 4)
- Vps60 (Vacuolar protein sorting 60)
- Vsp37A (Vacuolar protein sorting 37A)
- Vta1 (Vesicle trafficking 1)
